membrane repolarization during cardiac muscle cell action potential
Homo sapiens, miEAA, miRPathDB GO Biological process mature

microRNAs (2):
hsa-miR-200c-5p hsa-miR-550a-3p
